TG(18:4(6Z,9Z,12Z,15Z)/18:3(9Z,12Z,15Z)/20:5(5Z,8Z,11Z,14Z,17Z))
Homo sapiens, Harmonizome dataset HMDB Metabolites of Enzymes

Link: http://www.hmdb.ca/metabolites/HMDB55497
Set type: metabolite
Association: protein-metabolite associations by manual literature curation
Measurement: association by literature curation

Genes (34):
- APOA1 (apolipoprotein A1)
- APOA4 (apolipoprotein A4)
- APOA5 (apolipoprotein A5)
- APOB (apolipoprotein B)
- APOC3 (apolipoprotein C3)
- APOE (apolipoprotein E)
- CD36 (CD36 molecule (CD36 blood group))
- CEL (carboxyl ester lipase)
- CES1 (carboxylesterase 1)
- CETP (cholesteryl ester transfer protein)
- CPT1A (carnitine palmitoyltransferase 1A)
- CPT1B (carnitine palmitoyltransferase 1B)
- CPT2 (carnitine palmitoyltransferase 2)
- DGAT1 (diacylglycerol O-acyltransferase 1)
- DGAT2 (diacylglycerol O-acyltransferase 2)
- LIPA (lipase A, lysosomal acid type)
- LIPC (lipase C, hepatic type)
- LIPE (lipase E, hormone sensitive type)
- LIPF (lipase F, gastric type)
- LIPG (lipase G, endothelial type)
- LPL (lipoprotein lipase)
- MGLL (monoglyceride lipase)
- MOGAT1 (monoacylglycerol O-acyltransferase 1)
- MOGAT2 (monoacylglycerol O-acyltransferase 2)
- MOGAT3 (monoacylglycerol O-acyltransferase 3)
- MTTP (microsomal triglyceride transfer protein)
- P4HB (prolyl 4-hydroxylase subunit beta)
- PLB1 (phospholipase B1)
- PNLIP (pancreatic lipase)
- PNLIPRP1 (pancreatic lipase related protein 1)
- PNLIPRP2 (pancreatic lipase related protein 2 (gene/pseudogene))
- PNPLA3 (patatin like domain 3, 1-acylglycerol-3-phosphate O-acyltransferase)
- PNPLA4 (patatin like domain 4, phospholipase and triacylglycerol lipase)
- SLC27A1 (solute carrier family 27 member 1)
